Set: Staphylococcus aureus infection
Species: Mus musculus
Database: Enrichr library KEGG 2019 Mouse
Set type: genes taking part in a curated pathway
Resource: https://www.kegg.jp/

Genes (95):
- Defa2 (defensin, alpha, 2)
- Defa26 (defensin, alpha, 26)
- Defa-rs2 (defensin, alpha, related sequence 2)
- H2-Ea (histocompatibility 2, class II antigen E alpha)
- Defa32 (defensin, alpha, 32)
- Camp (cathelicidin antimicrobial peptide)
- Itgb2l (integrin beta 2-like)
- Hc (hemolytic complement)
- C1ra (complement component 1, r subcomponent A)
- Defa40 (defensin, alpha, 40)
- Fpr1 (formyl peptide receptor 1)
- H2-DMa (histocompatibility 2, class II, locus DMa)
- C1qb (complement component 1, q subcomponent, beta polypeptide)
- C3ar1 (complement component 3a receptor 1)
- H2-Ab1 (histocompatibility 2, class II antigen A, beta 1)
- Defa-rs4 (defensin, alpha,, related sequence 4)
- Cfi (complement component factor i)
- Mbl1 (mannose-binding lectin (protein A) 1)
- Defa39 (defensin, alpha, 39)
- Defa34 (defensin, alpha, 34)
- Itgal (integrin alpha L)
- Fcgr1 (Fc receptor, IgG, high affinity I)
- C5ar1 (complement component 5a receptor 1)
- Defa36 (defensin, alpha, 36)
- Selp (selectin, platelet)
- Defa21 (defensin, alpha, 21)
- Dsg1b (desmoglein 1 beta)
- Defa35 (defensin, alpha, 35)
- C1rb (complement component 1, r subcomponent B)
- Fpr-rs6 (formyl peptide receptor, related sequence 6)
- Defa1 (defensin, alpha 1)
- H2-Aa (histocompatibility 2, class II antigen A, alpha)
- H2-Oa (histocompatibility 2, O region alpha locus)
- H2-Eb1 (histocompatibility 2, class II antigen E beta)
- C1qa (complement component 1, q subcomponent, alpha polypeptide)
- Defa42 (defensin, alpha, 42)
- Defa3 (defensin, alpha, 3)
- Itgb2 (integrin beta 2)
- Defa25 (defensin, alpha, 25)
- Defa30 (defensin, alpha, 30)
- Masp2 (MBL associated serine protease 2)
- H2-DMb2 (histocompatibility 2, class II, locus Mb2)
- Defa23 (defensin, alpha, 23)
- Fcgr4 (Fc receptor, IgG, low affinity IV)
- Fpr3 (formyl peptide receptor 3)
- Defa4 (defensin, alpha, 4)
- Defa28 (defensin, alpha, 28)
- Defb4 (defensin beta 4)
- C4b (complement C4B)
- C1s2 (complement component 1, s subcomponent 2)
- Defa31 (defensin, alpha, 31)
- Defb1 (defensin beta 1)
- Dsg1c (desmoglein 1 gamma)
- Defa43 (defensin, alpha, 43)
- Fpr-rs4 (formyl peptide receptor, related sequence 4)
- H2-Ob (histocompatibility 2, O region beta locus)
- Cfd (complement factor D)
- Defa-rs10 (defensin, alpha, related sequence 10)
- LOC641025 (Ig heavy chain Mem5-like)
- Selplg (selectin, platelet (p-selectin) ligand)
- Fgg (fibrinogen gamma chain)
- C1s1 (complement component 1, s subcomponent 1)
- Itgam (integrin alpha M)
- C3 (complement component 3)
- H2-DMb1 (histocompatibility 2, class II, locus Mb1)
- Defa24 (defensin, alpha, 24)
- Defa27 (defensin, alpha, 27)
- Fpr2 (formyl peptide receptor 2)
- Fcgr3 (Fc receptor, IgG, low affinity III)
- Krt10 (keratin 10)
- Defb14 (defensin beta 14)
- C2 (complement C2)
- Mbl2 (mannose-binding lectin (protein C) 2)
- Il10 (interleukin 10)
- Defa-rs12 (defensin, alpha, related sequence 12)
- C1qc (complement component 1, q subcomponent, C chain)
- Defa22 (defensin, alpha, 22)
- Icam1 (intercellular adhesion molecule 1)
- Cfh (complement component factor h)
- Cfb (complement factor B)
- Defa6 (defensin, alpha, 6)
- Ptafr (platelet-activating factor receptor)
- Defa38 (defensin, alpha, 38)
- Plg (plasminogen)
- Defa20 (defensin, alpha, 20)
- Fpr-rs3 (formyl peptide receptor, related sequence 3)
- Defa33 (defensin, alpha, 33)
- Masp1 (MBL associated serine protease 1)
- Dsg1a (desmoglein 1 alpha)
- Defa37 (defensin, alpha, 37)
- Defa29 (defensin, alpha, 29)
- Defa17 (defensin, alpha, 17)
- Defa5 (defensin, alpha, 5)
- Fcgr2b (Fc receptor, IgG, low affinity IIb)
- Defa41 (defensin, alpha, 41)
